FOXM1 (Homo sapiens): relations recorded in curated interaction databases

FOXM1 interacts with ACAT1 (BioGRID) [PMID 22939629]; ADAMTS6 (BIND) [PMID 15654331]; ANKRD12 (IntAct) [PMID 22094256]; APC (BIND) [PMID 15654331]; ARHGEF19 (BIND) [PMID 15654331]; ATP1B1 (BIND) [PMID 15654331]; AXIN1 (BioGRID) [PMID 26912724]; BANP (IntAct/BioGRID) [PMID 21988832, 26871637]; BCL6 (BioGRID) [PMID 17828269]; BGLAP (BIND) [PMID 15654331]; BMS1 (IntAct/BioGRID) [PMID 25609649]; BNIP1 (BIND) [PMID 15654331]; BRD8 (BIND) [PMID 15654331]; BRINP2 (BIND) [PMID 15654331]; C1QTNF2 (BIND) [PMID 15654331]; C1orf35 (BIND) [PMID 15654331]; CAMK2A (BIND) [PMID 15654331]; CCL3 (BioGRID) [PMID 33961781]; CCNA1 (HPRD) [PMID 16504183]; CCNB1 (BIND/BioGRID) [PMID 15024056, 15654331, 19737929, 27542221]; CCNE1 (IntAct/BioGRID/HPRD) [PMID 15024056, 16504183]; CCNO (BIND) [PMID 15654331]; CDC20 (BIND) [PMID 15654331]; CDC25A (BioGRID) [PMID 23240008]; CDC25B (BioGRID) [PMID 15024056].
FOXM1 interacts with CDC27 (BioGRID) [PMID 18573889, 32076268]; CDC37 (IntAct) [PMID 22939624]; CDK1 (BioGRID/HPRD) [PMID 15024056, 19737929, 27542221]; CDK2 (BioGRID/HPRD) [PMID 15024056, 16504183]; CDK4 (IntAct/BioGRID) [PMID 22094256]; CDK6 (IntAct/BioGRID) [PMID 22094256]; CDK7 (BIND) [PMID 15654331]; CHEK2 (BioGRID) [PMID 17101782]; COP1 (BIND) [PMID 15654331]; COPS5 (BioGRID) [PMID 30352219]; CREBBP (BioGRID/HPRD) [PMID 15024056, 19737929, 27542221, 28387346]; CSF2 (BIND) [PMID 15654331]; CSRP1 (BIND) [PMID 15654331]; CTLA4 (BioGRID) [PMID 33961781]; CTNNB1 (IntAct/BioGRID) [PMID 22014570, 26912724]; CYP4A11 (BIND) [PMID 15654331]; DARS1 (IntAct/BioGRID) [PMID 25609649]; DCAF1 (BioGRID) [PMID 28416635]; DCAF15 (BioGRID) [PMID 31452512]; DDX52 (IntAct/BioGRID) [PMID 25609649]; DEPDC1 (IntAct/BioGRID) [PMID 25609649]; DHX29 (BioGRID) [PMID 22939629]; DNAJC9 (IntAct/BioGRID) [PMID 25609649]; DNALI1 (BIND) [PMID 15654331]; DNMT3B (BioGRID) [PMID 28387346].
FOXM1 interacts with DUSP1 (BIND) [PMID 15654331]; E2F2 (BIND) [PMID 15654331]; EBNA1BP2 (BIND) [PMID 15654331]; ECT2 (IntAct/BioGRID) [PMID 25609649]; EGR1 (BIND) [PMID 15654331]; EP300 (BioGRID) [PMID 27542221]; ERCC8 (BIND) [PMID 15654331]; EZH2 (BioGRID) [PMID 27303043]; F2 (BIND) [PMID 8499567]; FAAH (BIND) [PMID 15654331]; FASLG (BIND) [PMID 15654331]; FBXL2 (IntAct/BioGRID) [PMID 26790640, 31679690, 31953162]; FBXO31 (BioGRID) [PMID 27568981]; FBXW7 (BioGRID) [PMID 26912724]; FGF1 (BIND) [PMID 15654331]; FGFR4 (BIND) [PMID 15654331]; FOXD1 (BIND) [PMID 15654331]; FOXO3 (IntAct) [PMID 16809346]; FST (BIND) [PMID 15654331]; FTL (BioGRID) [PMID 33961781]; FXR1 (BioGRID) [PMID 35738876]; FZR1 (BioGRID) [PMID 18573889, 18758239, 24362530, 36119839]; GALNT10 (BIND) [PMID 15654331]; GLRX (BIND) [PMID 15654331]; GORASP2 (IntAct) [PMID 23241949].
FOXM1 interacts with GSK3A (BioGRID) [PMID 26912724]; GSK3B (BioGRID) [PMID 26912724]; GTF3C4 (IntAct/BioGRID) [PMID 25609649]; H2AC20 (BIND) [PMID 15654331]; H2AC25 (BIND) [PMID 15654331]; H2BC10 (IntAct/BioGRID) [PMID 25281560]; H2BC4 (IntAct/BioGRID) [PMID 25281560]; H2BC6 (IntAct/BioGRID) [PMID 25281560]; H2BC7 (IntAct/BioGRID) [PMID 25281560]; H2BC8 (IntAct/BioGRID) [PMID 25281560]; HAVCR1 (BIND) [PMID 15654331]; HDAC3 (BIND) [PMID 15654331]; HERC5 (IntAct/BioGRID) [PMID 25609649]; HIF1A (BioGRID) [PMID 19097132]; HSD17B7 (BIND) [PMID 15654331]; HSP90AA1 (BioGRID) [PMID 22939624]; HSP90AB1 (IntAct) [PMID 22939624]; IARS1 (IntAct/BioGRID) [PMID 25609649]; IARS2 (IntAct) [PMID 25609649]; IL3 (BIND) [PMID 15654331]; IL4 (BIND) [PMID 15654331]; IL5 (BIND) [PMID 15654331]; IL9 (BIND) [PMID 15654331]; IRF1 (BIND) [PMID 15654331]; IRF7 (BioGRID) [PMID 35792897].
FOXM1 interacts with ITGB3BP (BIND) [PMID 15654331]; JUN (BIND) [PMID 15654331]; KCNAB2 (BIND) [PMID 15654331]; KIF18A (IntAct/BioGRID) [PMID 26496610]; KIF22 (IntAct/BioGRID) [PMID 25609649]; LARS1 (IntAct/BioGRID) [PMID 25609649]; LGALS8 (BIND) [PMID 15654331]; LHX4 (BIND) [PMID 15654331]; LIN37 (IntAct/BioGRID) [PMID 25609649]; LIN54 (IntAct/BioGRID) [PMID 25609649]; LIN9 (IntAct/BioGRID) [PMID 25609649]; LINC-PINT (IntAct) [PMID 33754036]; LINC00857 (BioGRID) [PMID 36272615]; LRWD1 (IntAct/BioGRID) [PMID 25609649]; LZTS2 (BioGRID) [PMID 29395067]; MAN1A2 (BIND) [PMID 15654331]; MAP3K1 (BIND) [PMID 15654331]; MCL1 (BIND) [PMID 15654331]; MEN1 (IntAct) [PMID 25609649]; MSX2 (BIND) [PMID 15654331]; MYBL2 (IntAct/BioGRID) [PMID 25609649, 36071275]; MYC (BioGRID) [PMID 30415952]; NPM1 (BIND) [PMID 15654331]; NR5A2 (BIND) [PMID 15654331]; ORC2 (IntAct/BioGRID) [PMID 25609649].
FOXM1 interacts with OS9 (BioGRID) [PMID 21988832]; OTUB1 (BioGRID) [PMID 26148240, 27167337, 31879190, 36272615]; OTUD7B (BioGRID) [PMID 29973362]; P4HA2 (BIND) [PMID 15654331]; PARD6B (IntAct/BioGRID) [PMID 26496610]; PARP1 (BIND) [PMID 15654331]; PARP3 (BioGRID) [PMID 26040766]; PARS2 (IntAct/BioGRID) [PMID 25609649]; PCDHGA7 (BIND) [PMID 15654331]; PDLIM4 (BIND) [PMID 15654331]; PES1 (IntAct/BioGRID) [PMID 25609649]; PEX19 (BIND) [PMID 15654331]; PI4KB (BIND) [PMID 15654331]; PINK1 (BIND) [PMID 15654331]; PIP5K1A (BIND) [PMID 15654331]; PIPSL (BioGRID) [PMID 33961781]; PLK1 (BioGRID) [PMID 19160488, 19737929, 27542221]; PLPP3 (BIND) [PMID 15654331]; PML (BioGRID) [PMID 34795231]; POGZ (BIND) [PMID 15654331]; POU4F3 (BIND) [PMID 15654331]; PRC1 (IntAct/BioGRID) [PMID 25609649]; PRPF8 (IntAct/BioGRID) [PMID 25609649]; PRPS2 (BioGRID) [PMID 33961781]; PSEN2 (BIND) [PMID 15654331].
FOXM1 interacts with PSMB4 (BIND) [PMID 15654331]; PSMD4 (BIND) [PMID 15654331]; PTGS2 (BIND) [PMID 15654331]; QARS1 (IntAct/BioGRID) [PMID 25609649]; RAD50 (BIND) [PMID 15654331]; RAD54L (BIND) [PMID 15654331]; RB1 (BioGRID) [PMID 15024056, 28387346]; RBMX (IntAct/BioGRID) [PMID 25609649]; RFX5 (BIND) [PMID 15654331]; RGS4 (BIND) [PMID 15654331]; RHOBTB3 (BIND) [PMID 15654331]; RNASEH2B (IntAct/BioGRID) [PMID 26496610]; RNF168 (BioGRID) [PMID 27526106]; RNF8 (BioGRID) [PMID 27526106]; S100A4 (BIND) [PMID 15654331]; SAMD13 (BIND) [PMID 15654331]; SART1 (IntAct/BioGRID) [PMID 25609649]; SELENBP1 (BIND) [PMID 15654331]; SHC1 (BIND) [PMID 15654331]; SIRT1 (BioGRID) [PMID 27542221]; SLC22A4 (BIND) [PMID 15654331]; SLC22A5 (BIND) [PMID 15654331]; SLC2A5 (BIND) [PMID 15654331]; SLC31A1 (BioGRID) [PMID 33961781]; SLX9 (BioGRID) [PMID 34780483].
FOXM1 interacts with SMAD3 (BioGRID) [PMID 24382352]; SMARCA5 (IntAct/BioGRID) [PMID 25609649]; SMC2 (IntAct/BioGRID) [PMID 25609649]; SNRNP200 (IntAct/BioGRID) [PMID 25609649]; SNX27 (BIND) [PMID 15654331]; SP1 (BioGRID) [PMID 23635401]; SPRR1A (BIND) [PMID 15654331]; STAT3 (HPRD) [PMID 11861839]; SUMO1 (BioGRID) [PMID 24362530]; TAF7 (BIND) [PMID 15654331]; TCF7 (BIND) [PMID 15654331]; TCF7L2 (IntAct) [PMID 22014570]; TERF1 (IntAct/BioGRID) [PMID 26496610]; TERT (BioGRID) [PMID 36528911]; TNFSF18 (BIND) [PMID 15654331]; TOP2A (IntAct/DIP) [PMID 15965487]; TP53BP2 (BIND) [PMID 15654331]; TRAF5 (BIND) [PMID 15654331]; TRIM25 (BioGRID) [PMID 29117863]; TRIM56 (BioGRID) [PMID 35696011]; TRIM58 (BIND) [PMID 15654331]; TRMT1L (IntAct/BioGRID) [PMID 25609649]; TUFT1 (BIND) [PMID 15654331]; UBE2I (BioGRID) [PMID 24362530]; UCHL3 (BioGRID) [PMID 31598398].
FOXM1 interacts with USP21 (BioGRID) [PMID 30865895]; USP39 (BioGRID) [PMID 36119839]; USP5 (BioGRID) [PMID 26912724, 28807830]; VPS72 (BIND) [PMID 15654331]; XPR1 (BIND) [PMID 15654331]; YTHDC1 (BioGRID) [PMID 34048709]; ZBTB3 (IntAct/BioGRID) [PMID 20211142]; ZBTB33 (IntAct/BioGRID) [PMID 26496610]; ZC3H11A (IntAct/BioGRID) [PMID 25609649]; ZNF366 (BIND) [PMID 15654331]; ZNF687 (BIND) [PMID 15654331].
FOXM1 is in a complex with AXIN1 (CORUM) [PMID 26912724]; GSK3B (CORUM) [PMID 26912724]; LIN37 (IntAct) [PMID 14681455, 22391450, 30224471, 32559189, 35082292]; LIN52 (IntAct) [PMID 14681455, 22391450, 30224471, 32559189, 35082292]; LIN54 (IntAct) [PMID 14681455, 22391450, 30224471, 32559189, 35082292]; LIN9 (IntAct) [PMID 14681455, 22391450, 30224471, 32559189, 35082292]; MYBL2 (IntAct) [PMID 14681455, 22391450, 30224471, 32559189, 35082292]; RBBP4 (IntAct) [PMID 14681455, 22391450, 30224471, 32559189, 35082292].